Organism: Homo sapiens
Source: DGIdb

Targets (5):
- PTH (parathyroid hormone): NCI
- TGFBR3 (transforming growth factor beta receptor 3): NCI
- COL1A2 (collagen type I alpha 2 chain): NCI
- CSF2 (colony stimulating factor 2): NCI
- MAPK14 (mitogen-activated protein kinase 14): NCI

Compound: RECOMBINANT TRANSFORMING GROWTH FACTOR-BETA-2
